Organism: Mus musculus
Source: CellMarker 2.0
Tissue: Colorectum
Condition: Colorectum Cancer

Marker genes (3):
- Irf4 (interferon regulatory factor 4): experiment (PMID 35256598)
- Nr4a3 (nuclear receptor subfamily 4, group A, member 3): experiment (PMID 35256598)
- Slc7a3 (solute carrier family 7 (cationic amino acid transporter, y+ system), member 3): experiment (PMID 35256598)

Cell type: Cancer cell, Colorectum, Colorectum Cancer
Cell Ontology: CL:0001064
Papers: Co-targeting of BAX and BCL-XL proteins broadly overcomes resistance to apoptosis in cancer. Nature communications 2022 (PMID 35256598)
